# ITK (IL2 inducible T cell kinase)

Organism: Homo sapiens
Source: KEA3, PIPs library
Content: binding partners predicted by PIPs

Interacting proteins (93):
- ABL1 (ABL proto-oncogene 1, non-receptor tyrosine kinase)
- ABL2 (ABL proto-oncogene 2, non-receptor tyrosine kinase)
- ADAM15 (ADAM metallopeptidase domain 15)
- ARPC1B (actin related protein 2/3 complex subunit 1B)
- AXL (AXL receptor tyrosine kinase)
- B2M (beta-2-microglobulin)
- BCAR1 (BCAR1 scaffold protein, Cas family member)
- BLNK (B cell linker)
- BMX (BMX non-receptor tyrosine kinase)
- BTK (Bruton tyrosine kinase)
- C1QBP (complement C1q binding protein)
- CASP3 (caspase 3)
- CAV1 (caveolin 1)
- CBL (Cbl proto-oncogene)
- CBLB (Cbl proto-oncogene B)
- CD247 (CD247 molecule)
- CD2AP (CD2 associated protein)
- CD5 (CD5 molecule)
- CD79A (CD79a molecule)
- CHN2 (chimerin 2)
- CREBBP (CREB binding lysine acetyltransferase)
- CRKL (CRK like proto-oncogene, adaptor protein)
- CSF1R (colony stimulating factor 1 receptor)
- CSK (C-terminal Src kinase)
- CTTN (cortactin)
- FASLG (Fas ligand)
- FER (FER tyrosine kinase)
- FGR (FGR proto-oncogene, Src family tyrosine kinase)
- FLT1 (fms related receptor tyrosine kinase 1)
- FRK (fyn related Src family tyrosine kinase)
- FYN (FYN proto-oncogene, Src family tyrosine kinase)
- GRAP (GRB2 related adaptor protein)
- GRAP2 (GRB2 related adaptor protein 2)
- GRB2 (growth factor receptor bound protein 2)
- HCK (HCK proto-oncogene, Src family tyrosine kinase)
- HCLS1 (hematopoietic cell-specific Lyn substrate 1)
- IL2RB (interleukin 2 receptor subunit beta)
- INSL3 (insulin like 3)
- JAK1 (Janus kinase 1)
- JAK2 (Janus kinase 2)
- KDR (kinase insert domain receptor)
- KHDRBS1 (KH RNA binding domain containing, signal transduction associated 1)
- KIT (KIT proto-oncogene, receptor tyrosine kinase)
- KLK3 (kallikrein related peptidase 3)
- LCK (LCK proto-oncogene, Src family tyrosine kinase)
- LCP2 (lymphocyte cytosolic protein 2)
- LYN (LYN proto-oncogene, Src family tyrosine kinase)
- MATK (megakaryocyte-associated tyrosine kinase)
- NCK1 (NCK adaptor protein 1)
- NCK2 (NCK adaptor protein 2)
- NUP50 (nucleoporin 50)
- PDGFRB (platelet derived growth factor receptor beta)
- PIK3R2 (phosphoinositide-3-kinase regulatory subunit 2)
- PLCG1 (phospholipase C gamma 1)
- PRKCE (protein kinase C epsilon)
- PTK2 (protein tyrosine kinase 2)
- PTK2B (protein tyrosine kinase 2 beta)
- PTK6 (protein tyrosine kinase 6)
- PTPN6 (protein tyrosine phosphatase non-receptor type 6)
- PTPRC (protein tyrosine phosphatase receptor type C)
- RASA1 (RAS p21 protein activator 1)
- RIN1 (Ras and Rab interactor 1)
- SH2B3 (SH2B adaptor protein 3)
- SH2D1A (SH2 domain containing 1A)
- SH2D2A (SH2 domain containing 2A)
- SH3BP2 (SH3 domain binding protein 2)
- SH3KBP1 (SH3 domain containing kinase binding protein 1)
- SHC3 (SHC adaptor protein 3)
- SLA (Src like adaptor)
- SLA2 (Src like adaptor 2)
- SMAD1 (SMAD family member 1)
- SMAD2 (SMAD family member 2)
- SMAD3 (SMAD family member 3)
- SOCS3 (suppressor of cytokine signaling 3)
- SOS1 (SOS Ras/Rac guanine nucleotide exchange factor 1)
- SRC (SRC proto-oncogene, non-receptor tyrosine kinase)
- STAT1 (signal transducer and activator of transcription 1)
- STAT3 (signal transducer and activator of transcription 3)
- STAT5A (signal transducer and activator of transcription 5A)
- STAT6 (signal transducer and activator of transcription 6)
- SYK (spleen associated tyrosine kinase)
- TEC (tec protein tyrosine kinase)
- TEK (TEK receptor tyrosine kinase)
- TESK1 (testis associated actin remodelling kinase 1)
- TGFB1 (transforming growth factor beta 1)
- TXK (TXK tyrosine kinase)
- TYK2 (tyrosine kinase 2)
- VAV1 (vav guanine nucleotide exchange factor 1)
- WAS (WASP actin nucleation promoting factor)
- WASL (WASP like actin nucleation promoting factor)
- WIPF1 (WAS/WASL interacting protein family member 1)
- YES1 (YES proto-oncogene 1, Src family tyrosine kinase)
- ZAP70 (zeta chain of T cell receptor associated protein kinase 70)
